negative regulation of transcription by RNA polymerase II
Saccharomyces cerevisiae S288C, Gene Ontology annotations

Any process that stops, prevents, or reduces the frequency, rate or extent of transcription mediated by RNA polymerase II.

Identifier: GO:0000122
Synonyms: down regulation of transcription from RNA polymerase II promoter; down-regulation of transcription from RNA polymerase II promoter; downregulation of transcription from RNA polymerase II promoter; inhibition of transcription from RNA polymerase II promoter; negative regulation of transcription from Pol II promoter; negative regulation of transcription from RNA polymerase II promoter
Parent terms: is a regulation of transcription by RNA polymerase II; is a negative regulation of DNA-templated transcription
Regulates: negatively regulates transcription by RNA polymerase II
Child terms with annotated genes: negative regulation of ribosomal protein gene transcription by RNA polymerase II (4); negative regulation of transcription initiation by RNA polymerase II (3); negative regulation of termination of RNA polymerase II transcription (1)
Aspect: biological process
Evidence codes: HMP high-throughput mutant phenotype; IBA biological aspect of ancestor; IDA direct assay; IEA electronic annotation; IGI genetic interaction; IMP mutant phenotype; IPI physical interaction; ISA sequence alignment; NAS non-traceable author statement

Genes annotated directly (143):
- SPT10 (Spt10p): involved in, IMP PMID:17526727
- HIR1 (Hir1p): involved in, IDA (has input HTB1; has input HTA1) PMID:9001207
- ROX3 (Rox3p): involved in, IMP PMID:16452140
- RME1 (Rme1p): involved in, IMP (part of meiotic cell cycle) PMID:8339935; IDA PMID:9580682
- MOT3 (Mot3p): involved in, IMP (has input ANB1) PMID:10982825; IMP PMID:12145211; IMP (part of cellular hyperosmotic response) PMID:21299653
- MCM1 (transcription factor MCM1): involved in, IMP PMID:16278448; IMP PMID:1961765; IMP (part of negative regulation of arginine catabolic process) PMID:8455631; IDA PMID:9121436
- SPT8 (SAGA complex subunit SPT8): involved in, IDA PMID:10611242; IMP PMID:10611242
- VPS36 (ESCRT-II subunit protein VPS36): involved in, IMP (happens during cellular response to glucose stimulus) PMID:11278625
- PAF1 (Paf1p): involved in, IMP PMID:15180994
- WTM1 (transcriptional modulator): involved in, IGI with WTM2 (part of meiotic cell cycle) PMID:9234739; IGI with UME1 (part of meiotic cell cycle) PMID:9234739
- HDA1 (histone deacetylase HDA1): involved in, IMP PMID:11172717; IDA PMID:11287668; IMP PMID:17121596; IGI with RPD3 PMID:17974563
- ADF1 (Adf1p): involved in, IMP PMID:20195295
- YAP5 (Yap5p): involved in, IMP PMID:18287073
- CYC8 (transcription regulator CYC8): involved in, IMP (part of negative regulation of dipeptide transport) PMID:18708352; IMP (part of mitotic cell cycle) PMID:9560430; IMP (has input ENA1) PMID:9858577; IBA
- BYE1 (Bye1p): involved in, IGI with DST1 PMID:14704159; IMP PMID:14704159
- ISW2 (DNA translocase): involved in, IMP (part of cellular response to pheromone) PMID:12624196
- IZH2 (PAQR-type receptor): involved in, IDA PMID:18625204
- SKO1 (Sko1p): involved in, IMP PMID:10825197; IMP PMID:11113177; IMP PMID:11230135; IMP PMID:1437546; 4 more
- SPT6 (chromatin-remodeling histone chaperone SPT6): involved in, IMP PMID:16455495
- RGR1 (Rgr1p): involved in, IMP PMID:16452140
- SDS3 (Sds3p): involved in, IMP (has input NDT80; has input acetate) PMID:24358376; IMP (has input IME2; has input acetate) PMID:24358376; IMP (has input IME1; has input acetate) PMID:24358376; IBA
- OAF3 (Oaf3p): involved in, IMP (part of cellular response to oleic acid) PMID:17551510
- CUP9 (Cup9p): involved in, IMP (part of negative regulation of dipeptide transport) PMID:10850718; IMP (part of negative regulation of oligopeptide transport) PMID:17005992; IMP (part of negative regulation of dipeptide transport) PMID:17005992; IMP (part of negative regulation of dipeptide transport) PMID:18708352; 2 more
- RAD23 (Rad23p): involved in, IMP PMID:26150418
- HIR3 (Hir3p): involved in, IMP (part of G1/S transition of mitotic cell cycle; has input HTB1; has input HTA1) PMID:1406694; IBA
- LEU3 (leucine-responsive transcriptional regulator LEU3): involved in, IDA PMID:1439822
- XBP1 (Xbp1p): involved in, IMP (has input CYS3) PMID:10611226; IMP (has input CLN3) PMID:10611226; IMP (has input SMF2) PMID:10611226; IMP (has input CLN1) PMID:10611226; 7 more
- NUP120 (Nup120p): involved in, IMP PMID:22110603
- BUR6 (negative cofactor 2 transcription regulator complex subunit BUR6): involved in, IGI with NCB2 PMID:10713169; IMP PMID:10713169; IDA PMID:8948634; IDA PMID:9023340; 1 more
- MET31 (Met31p): involved in, IMP PMID:22696683
- SRB8 (Srb8p): involved in, IMP PMID:16109375
- SET1 (histone methyltransferase SET1): involved in, IMP PMID:27325136
- MIG2 (Mig2p): involved in, IGI with MIG1 (has input ENA1) PMID:9858577; IMP (has input ENA1) PMID:9858577
- GAL11 (Gal11p): involved in, IMP PMID:11470794
- UME1 (Ume1p): involved in, NAS PMID:9512514
- ABF1 (DNA-binding protein ABF1): involved in, IMP PMID:15192094
- ITC1 (Itc1p): involved in, IMP (part of cellular response to pheromone) PMID:12624196
- SRB7 (Srb7p): involved in, IMP PMID:16452140
- FKH2 (forkhead family transcription factor FKH2): involved in, IGI with NDD1 (part of G2/M transition of mitotic cell cycle) PMID:10894549; IGI with FKH1 (part of G1/S transition of mitotic cell cycle) PMID:17898805; IGI with ACE2 (part of G1/S transition of mitotic cell cycle) PMID:17898805; IEA
- UME6 (DNA-binding transcriptional regulator UME6): involved in, IMP (part of meiotic cell cycle) PMID:21123654; IMP (part of cellular response to nitrogen starvation; has input ATG8; has input ATG14; has input ATG7; has input ATG9) PMID:24881874; IMP (part of mitotic cell cycle) PMID:7926768; IMP (part of negative regulation of inositol biosynthetic process) PMID:8614637; 2 more
- AFT1 (DNA-binding transcription factor AFT1): involved in, IMP (has input DDL1) PMID:27402848
- FRA1 (aminopeptidase P): involved in, IGI with AFT1 (part of cellular response to iron ion) PMID:18281282; IMP (part of cellular response to iron ion) PMID:18281282
- ARG82 (inositol polyphosphate multikinase): involved in, IMP PMID:12828642
- BOL2 (Bol2p): involved in, IMP (part of cellular response to iron ion) PMID:18281282
- YOX1 (Yox1p): involved in, IGI with YHP1 (part of G1/S transition of mitotic cell cycle) PMID:12464633; IMP (part of G1/S transition of mitotic cell cycle) PMID:12464633; IMP (part of G1/S transition of mitotic cell cycle) PMID:17314407; IEA
- GCR1 (transcription regulator GCR1): involved in, IMP (happens during cellular response to glucose stimulus) PMID:12655409
- NCB2 (negative cofactor 2 transcription regulator complex subunit NCB2): involved in, IGI with BUR6 PMID:10713169; IMP PMID:10713169; IDA PMID:8948634; IDA PMID:9023340; 3 more
- YHP1 (Yhp1p): involved in, IMP PMID:10705372; IGI with YOX1 (part of G1/S transition of mitotic cell cycle) PMID:12464633; IEA
- RIO1 (protein kinase RIO1): acts upstream of or within, IMP (occurs in chromosome, centromeric region) PMID:37263996
- NRG1 (transcriptional regulator NRG1): involved in, IGI with NRG2 (part of negative regulation of invasive growth in response to glucose limitation) PMID:12024013; IMP PMID:12509465; IPI with RIM101 PMID:12509465; IGI with NRG2 (part of negative regulation of invasive growth in response to glucose limitation) PMID:15466424; 4 more
- MED1 (Med1p): involved in, IMP PMID:9892641
- SUM1 (Sum1p): involved in, IMP (part of mitotic cell cycle) PMID:10562556
- CDC28 (cyclin-dependent serine/threonine-protein kinase CDC28): involved in, IMP (part of mitotic cell cycle; has input YOX1) PMID:22056777
- URE2 (glutathione peroxidase): involved in, IMP (has input GLN3) PMID:10748041; IMP (has input GAT1) PMID:10799523
- WTM2 (transcriptional modulator): involved in, IGI with WTM1 (part of meiotic cell cycle) PMID:9234739; IGI with UME1 (part of meiotic cell cycle) PMID:9234739
- RPD3 (histone deacetylase RPD3): involved in, IGI with HOS2 PMID:11069890; IGI with HOS1 PMID:11069890; IPI with CYC8 PMID:11069890; IMP PMID:15141165; 13 more
- WHI5 (transcriptional repressor WHI5): involved in, IGI with CLN3 (part of G1/S transition of mitotic cell cycle) PMID:15210110; IGI with MBP1 (part of G1/S transition of mitotic cell cycle) PMID:15210110; IMP (part of G1/S transition of mitotic cell cycle) PMID:15210110; IGI with CLN3 (part of G1/S transition of mitotic cell cycle) PMID:15210111; 1 more
- PHO85 (cyclin-dependent serine/threonine-protein kinase PHO85): involved in, IGI with PHO3 PMID:3915785
- MED7 (mediator complex subunit MED7): involved in, IMP PMID:16452140
- STE20 (mitogen-activated protein kinase kinase kinase kinase STE20): involved in, IMP (part of negative regulation of sterol import) PMID:19793923
- RPH1 (Rph1p): involved in, IDA PMID:10523651; IGI with GIS1 (has input ATG8) PMID:25660547; IGI with GIS1 (has input ATG14) PMID:25660547; IGI with GIS1 (has input ATG7) PMID:25660547; 11 more
- GCN4 (amino acid starvation-responsive transcription factor GCN4): involved in, IMP PMID:15590823; IMP (has input PHM8) PMID:26979516
- RAP1 (DNA-binding transcription factor RAP1): involved in, IMP PMID:2010087
- SSN2 (Ssn2p): involved in, IMP PMID:11139488
- SUT2 (Sut2p): involved in, IGI with SUT1 (has input PRR2; has input NCE102) PMID:23872066; IMP (has input PRR2; has input RHO5; has input NCE102) PMID:23872066; IMP (part of cellular response to starvation; part of negative regulation of filamentous growth of a population of unicellular organisms; has input RHO3; has input MSN4; has input HAP4) PMID:26448198
- ASH1 (DNA-binding transcription repressor ASH1): involved in, IMP (part of negative regulation of mating type switching) PMID:8625408; IMP (part of negative regulation of mating type switching) PMID:8625409
- HAP1 (Hap1p): involved in, IMP (part of cellular response to hypoxia) PMID:17785431
- RCO1 (Rco1p): involved in, NAS PMID:9512514
- SUT1 (Sut1p): involved in, IMP (part of cellular response to starvation; part of negative regulation of filamentous growth of a population of unicellular organisms; has input RHO3; has input MSN4; has input HAP4) PMID:23223039; IGI with SUT2 (part of positive regulation of conjugation with cellular fusion; has input PRR2; has input NCE102) PMID:23872066
- RFM1 (Rfm1p): involved in, IMP (part of mitotic cell cycle) PMID:12612074
- SIN3 (transcriptional regulator SIN3): involved in, IMP PMID:11095743; IMP (part of meiotic cell cycle) PMID:17158929; IMP PMID:2690066; NAS PMID:9512514; 1 more
- HAC1 (transcription factor HAC1): involved in, IDA (part of meiotic cell cycle) PMID:15141165; IMP (part of meiotic cell cycle) PMID:15141165
- NRM1 (Nrm1p): involved in, IMP (part of G1/S transition of mitotic cell cycle) PMID:16916637
- LAP3 (bleomycin hydrolase): involved in, IMP PMID:9374524
- RPA12 (DNA-directed RNA polymerase I core subunit RPA12): involved in, IMP (has input AYR1) PMID:27637775
- SKM1 (putative serine/threonine protein kinase SKM1): involved in, IMP (part of negative regulation of sterol import) PMID:19793923; IEA
- GZF3 (Gzf3p): involved in, IMP PMID:9171383; IBA
- BMH1 (14-3-3 family protein BMH1): involved in, IMP PMID:24142105
- IXR1 (DNA-binding transcription repressor IXR1): involved in, IMP PMID:11115121
- PRR1 (serine/threonine protein kinase PRR1): involved in, IGI with STE12 PMID:11337509; IGI with STE11 PMID:11337509; IMP PMID:11337509
- ESS1 (peptidylprolyl isomerase ESS1): involved in, IGI with DST1 PMID:14704159; IGI with SPT4 PMID:14704159; IGI with SPT5 PMID:14704159; IMP PMID:14704159
- PHO80 (Pho80p): involved in, IGI with PHO3 PMID:3915785
- CLA4 (serine/threonine protein kinase CLA4): involved in, IMP (part of negative regulation of sterol import) PMID:19793923; IEA
- YTA7 (chromatin segregase YTA7): involved in, IMP PMID:18493054
- MET32 (Met32p): involved in, IMP PMID:22696683
- PGD1 (Pgd1p): involved in, IMP PMID:10722672
- YGR122W (uncharacterized protein): involved in, IMP PMID:15879523; IMP PMID:16024810
- MIG3 (Mig3p): involved in, IGI with RAD23 (part of DNA damage response) PMID:19680226; IGI with SNF1 (part of DNA damage response) PMID:19680226; IMP (part of DNA damage response) PMID:19680226
- SNF8 (ESCRT-II subunit protein SNF8): involved in, IMP (happens during cellular response to glucose stimulus) PMID:7785322
- RTF1 (RNA polymerase-associated protein): involved in, IMP PMID:15180994
- MED8 (RNA polymerase II mediator complex subunit MED8): involved in, IDA PMID:15705057
- RTT106 (Rtt106p): involved in, IMP PMID:19683497
- SFL1 (Sfl1p): involved in, IMP (part of negative regulation of pseudohyphal growth) PMID:12024012; IMP (part of negative regulation of invasive growth in response to glucose limitation) PMID:15466424; IGI with FLO11 (part of negative regulation of invasive growth in response to glucose limitation) PMID:9811878; IGI with FLO11 (part of negative regulation of pseudohyphal growth) PMID:9811878; 2 more
- VPS25 (ESCRT-II subunit protein VPS25): involved in, IMP (happens during cellular response to glucose stimulus) PMID:11278625
- CBF1 (Cbf1p): involved in, IMP PMID:10921921; IMP (part of negative regulation of ceramide biosynthetic process) PMID:15302821; IMP PMID:22696683
- RIM101 (alkaline-responsive transcriptional regulator RIM101): involved in, IDA PMID:12509465
- NUP133 (Nup133p): involved in, IMP PMID:22110603
- CSE2 (Cse2p): involved in, IMP PMID:11470794
- RGT1 (Rgt1p): involved in, IDA PMID:12861007; IGI with CYC8 PMID:8887670; IGI with TUP1 PMID:8887670
- OPI1 (transcriptional regulator OPI1): involved in, IMP PMID:1985968
- PRR2 (serine/threonine protein kinase PRR2): involved in, IGI with STE12 PMID:11337509; IGI with STE11 PMID:11337509; IMP PMID:11337509
- ERT1 (Ert1p): involved in, IMP (has input PDC1) PMID:25123508
- HTB1 (histone H2B): involved in, IMP PMID:17526727
- SSN8 (cyclin-dependent protein serine/threonine kinase regulator SSN8): involved in, IMP PMID:16109375
- RDS2 (gluconeogenesis transcription factor RDS2): involved in, IMP PMID:17875938
- MKS1 (Mks1p): involved in, IGI with RTG3 PMID:11882290; IGI with RTG1 PMID:11882290; IMP PMID:11882290; IBA
- GIS1 (histone demethylase GIS1): involved in, IMP PMID:10523651
- PHO4 (phosphate-sensing transcription factor PHO4): involved in, IDA (has input SNO1; has input SNZ1) PMID:18408055
- TEC1 (Tec1p): involved in, NAS PMID:16782869
- SPT2 (Spt2p): involved in, IMP PMID:17526727
- HTA1 (histone H2A): involved in, IMP PMID:17526727
- DEP1 (Rpd3L histone deacetylase complex subunit DEP1): involved in, IMP PMID:16314178; IMP (has input NDT80; has input acetate) PMID:24358376; IMP (has input IME2; has input acetate) PMID:24358376; IMP (has input IME1; has input acetate) PMID:24358376; 4 more
- GAL80 (transcription regulator GAL80): involved in, IMP PMID:6092916; IDA PMID:9811836; IPI with GAL4 PMID:9811836; IBA
- FUN30 (DNA-dependent ATPase FUN30): involved in, IMP PMID:23779104
- RFX1 (Rfx1p): involved in, IGI with MOT3 PMID:16835445; IGI with ROX1 PMID:16835445; IMP PMID:16835445; IDA PMID:9741624
- HMLALPHA2 (homeodomain mating type protein alpha2): involved in, IBA; ISA (part of mating type determination) PMID:7034964
- MATALPHA2 (homeodomain mating type protein alpha2): involved in, IDA PMID:3893743; IBA
- RAD4 (Rad4p): involved in, IMP PMID:26150418
- ACE2 (DNA-binding transcription factor ACE2): involved in, IMP (has input CHS7; has input KSS1) PMID:27190003
- TUP1 (chromatin-silencing transcriptional regulator TUP1): involved in, IMP PMID:1312982; IMP (part of negative regulation of dipeptide transport) PMID:18708352; IMP (has input CYC7) PMID:1900249; IMP (happens during cellular response to glucose stimulus) PMID:9461460; 2 more
- HDA2 (Hda2p): involved in, IDA PMID:11287668; IMP PMID:11287668
- ROX1 (Rox1p): involved in, IMP (part of cellular response to increased oxygen levels; has input ANB1) PMID:10446242; IMP (part of cellular response to increased oxygen levels; has input ROX1) PMID:10446242; IMP (part of cellular response to increased oxygen levels; has input ATF1) PMID:10487921; IMP (part of cellular response to increased oxygen levels; has input SMF3) PMID:12051835; 15 more
- HDA3 (Hda3p): involved in, IDA PMID:11287668; IMP PMID:11287668
- EAF3 (Eaf3p): involved in, NAS PMID:9512514
- MIG1 (transcription factor MIG1): involved in, IGI with MIG2 (has input ENA1) PMID:9858577; IMP (has input ENA1) PMID:9858577
- JHD2 (histone demethylase): involved in, IMP PMID:27325136
- FKH1 (forkhead family transcription factor FKH1): involved in, IMP (part of G2/M transition of mitotic cell cycle) PMID:10747051; IGI with FKH2 (part of G1/S transition of mitotic cell cycle) PMID:10894548; IGI with ACE2 (part of G1/S transition of mitotic cell cycle) PMID:17898805; IGI with FKH2 (part of G1/S transition of mitotic cell cycle) PMID:17898805; 2 more
- DAL80 (Dal80p): involved in, IMP PMID:7899075; IMP PMID:8045902; IMP PMID:8416910; IBA
- GCR2 (Gcr2p): involved in, IDA (has input NNR2) PMID:27190003; IMP (has input PRI2; has input PDX1) PMID:27190003; IMP (has input NNR2) PMID:27190003
- HIR2 (Hir2p): involved in, IDA (has input HTB1; has input HTA1) PMID:9001207
- SSN3 (cyclin-dependent serine/threonine protein kinase SSN3): involved in, IPI with TUP1 PMID:11226276; IMP PMID:16109375
- NUT2 (mediator complex subunit NUT2): involved in, IMP PMID:16452140; IGI with SWI4 PMID:9671481
- MED2 (Med2p): involved in, IPI with TUP1 PMID:11470794
- RPN4 (stress-regulated transcription factor RPN4): involved in, HMP PMID:11027285; HMP (part of cellular response to stress) PMID:11027285; IMP PMID:20376190
- DAT1 (Dat1p): involved in, IMP PMID:8248247
- DIG1 (Dig1p): involved in, NAS PMID:16782869; IGI with DIG2 (part of cellular response to pheromone) PMID:9094309; IGI with DIG2 (part of cellular response to pheromone) PMID:9860980
- STE12 (homeodomain family transcription factor STE12): involved in, NAS PMID:16782869; IMP (part of cellular response to pheromone) PMID:16940175
- RXT2 (Rxt2p): involved in, IMP PMID:16275642
- MED11 (Med11p): involved in, IMP PMID:9891034
- NRG2 (Nrg2p): involved in, IGI with NRG1 (part of negative regulation of invasive growth in response to glucose limitation) PMID:12024013; IGI with NRG1 (part of negative regulation of invasive growth in response to glucose limitation) PMID:15466424; IGI with NRG1 PMID:16278455; IEA
- SIN4 (Sin4p): involved in, IMP PMID:16452140
- DIG2 (Dig2p): involved in, IGI with DIG1 (part of cellular response to pheromone) PMID:9094309; IGI with DIG1 (part of cellular response to pheromone) PMID:9860980
- YAP6 (Yap6p): involved in, IMP PMID:18287073; IPI with CYC8 PMID:21552514; IPI with TUP1 PMID:21552514

Genes annotated directly: involved in, IBA (10):
FAP1, GAT1, GLN3, HMRA2, HST4, MFG1, SIF2, SWC4, TOS8, YCR087C-A

Complexes and other annotated entities (6):
- HDA1 histone deacetylase complex: involved in, IDA PMID:11287668
- Mating-type MATalpha2-MATa1 complex: involved in, IEA
- Mating-type MATalpha2-MCM1 complex: involved in, IEA
- Negative cofactor 2 transcriptional regulator complex: involved in, IDA PMID:9096360
- RPD3S histone deacetylase complex: involved in, NAS PMID:9512514
- Tec1/Ste12/Dig1 transcription regulation complex: involved in, NAS PMID:16782869

Further genes annotated to more specific terms (5):
CAK1, CRF1, FHL1, NPL3, SRB2
